Organism: Homo sapiens
Source: Enrichr library HMDB Metabolites
Set type: enzymes and proteins linked to a metabolite
Resource: http://www.hmdb.ca/downloads

Genes (12):
PTDSS2 PISD PLSCR2 PLA1A PLSCR4 PLSCR3 PLSCR5 PTDSS1 JMJD6 CXCL16 PLSCR1 CAVIN2

Set: 1,2-dihexadecanoyl-sn-glycero-3-phosphoserine (HMDB00614)
